# PMC7564852 F1

Organism: Homo sapiens
Source: Enrichr library PFOCR Pathways 2023
Set type: genes read from a pathway figure of a published paper
Resource: https://pfocr.wikipathways.org/

Genes (9):
- APC (APC regulator of Wnt signaling pathway)
- LGR5 (leucine rich repeat containing G protein-coupled receptor 5)
- LRP5 (LDL receptor related protein 5)
- LRP6 (LDL receptor related protein 6)
- RNF43 (ring finger protein 43)
- TAFAZZIN (tafazzin, phospholipid-lysophospholipid transacylase)
- TF (transferrin)
- TRF
- ZNRF3 (zinc and ring finger 3)

Study: PMC7564852
